Disease: Synovial sarcoma
Species: Homo sapiens
Database: Orphanet rare diseases and associated genes
Description: A rare soft tissue sarcoma characterized by palpable, slow-growing, deep-seated swellings, with or without pain or tenderness, affecting mostly children and young adults. Patients may have pain or joint contractures that precede swelling. Contrary to its name, lesions do not originate from intra-articular synovium, but from primitive mesenchymal cells. Majority of the lesions arise in the extremities, predominantly in the lower extremity, however can also occur in the head and neck region, trunk, lungs and pleura. Metastasis to the lungs, bone and regional lymph nodes can be observed. Increasing size, age and tumor grade are reported as negative predictive factors for both local disease recurrence and metastasis.
Identifier: ORPHA:3273
Parent terms: is a Soft tissue sarcoma; is a Pediatric soft tissue sarcoma

Associated genes (3):
- SSX1 (SSX family member 1): part of a fusion gene
- SSX2 (SSX family member 2): part of a fusion gene
- SS18 (SS18 subunit of BAF chromatin remodeling complex): part of a fusion gene
